Organism: Homo sapiens
Source: Harmonizome dataset GO Biological Process Annotations 2015
Set type: biological process

Genes (58):
ACVRL1, ADAMTS12, ADAMTS7, AXIN2, BMP1, BMP2, BMP4, BMP6, BMPR1B, BMPR2, CARM1, CCN1, CCN2, CTNNB1, EFEMP1, FGF18, FRZB, GDF5, GLG1, GLI2, GLI3, GREM1, HOXA11, HOXD11, IHH,
LEP, LNPK, LOXL2, LTBP3, MAF, NKX3-2, NOG, PKDCC, POR, PTHLH, RARA, RARB, RARG, RELA, RUNX2, SCIN, SCX, SHOX2, SIX2, SMAD1, SMAD3, SNAI2, SOX5, SOX6, SOX9,
TGFB1, TGFB2, TGFBR1, TRPS1, WNT11, WNT5A, WNT9A, ZBTB16

Gene set: regulation of cartilage development
Any process that modulates the rate, frequency, or extent of cartilage development, the process whose specific outcome is the progression of the cartilage over time, from its formation to the mature structure. Cartilage is a connective tissue dominated by extracellular matrix containing collagen type II and large amounts of proteoglycan, particularly chondroitin sulfate. (Gene Ontology, GO_0061035)
Link: http://amigo.geneontology.org/amigo/term/GO:0061035
